Gene set: SNC2
Species: Saccharomyces cerevisiae
Database: YeastEnrichr library PPI Hubs BioGRID 2018
Set type: interaction partners of the named gene

Genes (58):
SEC1, BEM1, SEC9, SEC8, BTN2, BNA3, SLF1, ADE17, EXO70, ALO1, SRO9, SEC22, CPD1, EXO84, CCR4, SEC24, TLG1, MSO1, BFR1, VAM7, PGM2, SPO20, BOS1, SSO1, MPT5,
SLY1, PUF2, SNG1, SEC6, PUF3, SED5, VMR1, ARC40, SEC3, ATG27, MDL2, ATG9, SEC5, DDI1, GIS2, PSG1, SEC10, DHH1, ATG23, GCS1, VTI1, BET1, SEC27, TLG2, SSO2,
PEP12, VPS45, VAM3, NAB2, SEC15, VMA8, SNC1, UBC
